# negative regulation of appetite by leptin-mediated signaling pathway (GO:0038108)

Organism: Mus musculus
Source: miEAA, GO Annotations indirect mature

microRNAs (2):
mmu-miR-223-3p, mmu-miR-362-5p
